# L-arginine transmembrane transport

Organism: Nakaseomyces glabratus CBS 138
Source: Gene Ontology annotations
Aspect: biological process
Evidence codes: IMP mutant phenotype

The directed movement of L-arginine across a membrane.

Genes annotated directly (1):
- CAN1: acts upstream of or within, IMP PMID:37005249

Further genes annotated to more specific terms (2):
CAGL0E06468g CAGL0G03619g

Identifier: GO:1903826
Parent terms: is a L-alpha-amino acid transmembrane transport; is a basic amino acid transmembrane transport
Child terms with annotated genes: L-arginine transmembrane import into vacuole (1); L-arginine transmembrane export from vacuole (1)
